Organism: Homo sapiens
Source: miEAA, GO Annotations indirect mature

microRNAs (296):
hsa-let-7b-5p, hsa-miR-1-3p, hsa-miR-100-5p, hsa-miR-101-3p, hsa-miR-103a-3p, hsa-miR-1185-5p, hsa-miR-1207-3p, hsa-miR-1207-5p, hsa-miR-1224-3p, hsa-miR-1229-3p, hsa-miR-1233-5p, hsa-miR-1236-3p, hsa-miR-1255a, hsa-miR-1255b-5p, hsa-miR-1260a, hsa-miR-1260b, hsa-miR-1275, hsa-miR-1277-5p, hsa-miR-128-3p, hsa-miR-1304-3p, hsa-miR-1306-5p, hsa-miR-1307-3p, hsa-miR-130b-3p, hsa-miR-1343-3p, hsa-miR-140-3p,
hsa-miR-140-5p, hsa-miR-144-3p, hsa-miR-149-3p, hsa-miR-150-5p, hsa-miR-155-5p, hsa-miR-15a-5p, hsa-miR-15b-5p, hsa-miR-16-5p, hsa-miR-1827, hsa-miR-186-3p, hsa-miR-186-5p, hsa-miR-188-3p, hsa-miR-18a-5p, hsa-miR-190a-3p, hsa-miR-1913, hsa-miR-1915-5p, hsa-miR-193b-3p, hsa-miR-196a-5p, hsa-miR-197-3p, hsa-miR-199a-5p, hsa-miR-199b-5p, hsa-miR-200b-3p, hsa-miR-200c-3p, hsa-miR-204-5p, hsa-miR-2053,
hsa-miR-21-5p, hsa-miR-211-5p, hsa-miR-215-3p, hsa-miR-216a-3p, hsa-miR-224-5p, hsa-miR-2276-3p, hsa-miR-2392, hsa-miR-23b-3p, hsa-miR-2467-3p, hsa-miR-2467-5p, hsa-miR-25-3p, hsa-miR-2682-5p, hsa-miR-26a-5p, hsa-miR-26b-5p, hsa-miR-296-5p, hsa-miR-299-3p, hsa-miR-299-5p, hsa-miR-30c-1-3p, hsa-miR-30c-2-3p, hsa-miR-30e-5p, hsa-miR-3125, hsa-miR-3151-5p, hsa-miR-3156-3p, hsa-miR-3157-3p, hsa-miR-3160-5p,
hsa-miR-3186-3p, hsa-miR-32-5p, hsa-miR-323b-3p, hsa-miR-324-3p, hsa-miR-324-5p, hsa-miR-328-3p, hsa-miR-331-3p, hsa-miR-335-3p, hsa-miR-335-5p, hsa-miR-339-5p, hsa-miR-33a-3p, hsa-miR-34a-5p, hsa-miR-34b-5p, hsa-miR-34c-3p, hsa-miR-34c-5p, hsa-miR-3605-5p, hsa-miR-3606-3p, hsa-miR-361-5p, hsa-miR-363-3p, hsa-miR-3664-3p, hsa-miR-367-3p, hsa-miR-3677-5p, hsa-miR-3679-5p, hsa-miR-3681-3p, hsa-miR-377-3p,
hsa-miR-378a-5p, hsa-miR-3910, hsa-miR-3916, hsa-miR-3926, hsa-miR-3929, hsa-miR-409-3p, hsa-miR-410-3p, hsa-miR-412-3p, hsa-miR-4284, hsa-miR-4292, hsa-miR-4302, hsa-miR-4312, hsa-miR-4320, hsa-miR-4329, hsa-miR-4421, hsa-miR-4433a-3p, hsa-miR-4446-3p, hsa-miR-4446-5p, hsa-miR-4447, hsa-miR-4472, hsa-miR-4477b, hsa-miR-4478, hsa-miR-4491, hsa-miR-449a, hsa-miR-449b-5p,
hsa-miR-449c-5p, hsa-miR-4524a-3p, hsa-miR-4524b-3p, hsa-miR-4525, hsa-miR-4527, hsa-miR-4635, hsa-miR-4638-5p, hsa-miR-4643, hsa-miR-4648, hsa-miR-4654, hsa-miR-4657, hsa-miR-466, hsa-miR-4665-5p, hsa-miR-4677-3p, hsa-miR-4679, hsa-miR-4683, hsa-miR-4700-5p, hsa-miR-4720-3p, hsa-miR-4723-5p, hsa-miR-4728-5p, hsa-miR-4733-5p, hsa-miR-4747-5p, hsa-miR-4753-3p, hsa-miR-4755-5p, hsa-miR-4762-5p,
hsa-miR-4763-3p, hsa-miR-4768-3p, hsa-miR-4768-5p, hsa-miR-4769-5p, hsa-miR-4772-3p, hsa-miR-4774-5p, hsa-miR-4781-5p, hsa-miR-4786-3p, hsa-miR-4789-3p, hsa-miR-4793-5p, hsa-miR-4796-3p, hsa-miR-484, hsa-miR-486-3p, hsa-miR-491-5p, hsa-miR-5003-3p, hsa-miR-5006-3p, hsa-miR-5010-5p, hsa-miR-5011-5p, hsa-miR-5090, hsa-miR-513a-3p, hsa-miR-513c-3p, hsa-miR-5187-5p, hsa-miR-518a-5p, hsa-miR-5193, hsa-miR-5196-5p,
hsa-miR-520g-3p, hsa-miR-520h, hsa-miR-526b-5p, hsa-miR-527, hsa-miR-541-5p, hsa-miR-548a-5p, hsa-miR-548ab, hsa-miR-548ad-5p, hsa-miR-548ae-3p, hsa-miR-548ae-5p, hsa-miR-548ah-3p, hsa-miR-548aj-3p, hsa-miR-548ak, hsa-miR-548am-3p, hsa-miR-548am-5p, hsa-miR-548an, hsa-miR-548ap-5p, hsa-miR-548aq-3p, hsa-miR-548aq-5p, hsa-miR-548ar-5p, hsa-miR-548as-5p, hsa-miR-548au-5p, hsa-miR-548ay-5p, hsa-miR-548b-5p, hsa-miR-548bb-5p,
hsa-miR-548c-3p, hsa-miR-548c-5p, hsa-miR-548d-5p, hsa-miR-548h-5p, hsa-miR-548i, hsa-miR-548j-3p, hsa-miR-548j-5p, hsa-miR-548o-5p, hsa-miR-548q, hsa-miR-548s, hsa-miR-548w, hsa-miR-548x-3p, hsa-miR-548y, hsa-miR-551b-3p, hsa-miR-5582-3p, hsa-miR-5587-3p, hsa-miR-5589-3p, hsa-miR-5589-5p, hsa-miR-559, hsa-miR-5693, hsa-miR-5698, hsa-miR-5699-3p, hsa-miR-574-3p, hsa-miR-578, hsa-miR-6132,
hsa-miR-623, hsa-miR-625-5p, hsa-miR-627-3p, hsa-miR-6501-3p, hsa-miR-6503-5p, hsa-miR-6507-3p, hsa-miR-6511a-3p, hsa-miR-6511b-3p, hsa-miR-6515-3p, hsa-miR-6721-5p, hsa-miR-6731-5p, hsa-miR-6734-3p, hsa-miR-6741-3p, hsa-miR-6741-5p, hsa-miR-6742-5p, hsa-miR-6746-5p, hsa-miR-6748-3p, hsa-miR-6754-3p, hsa-miR-6758-5p, hsa-miR-6762-3p, hsa-miR-6771-5p, hsa-miR-6773-3p, hsa-miR-6775-5p, hsa-miR-6778-5p, hsa-miR-6781-5p,
hsa-miR-6783-3p, hsa-miR-6784-3p, hsa-miR-6785-5p, hsa-miR-6788-5p, hsa-miR-6791-5p, hsa-miR-6796-3p, hsa-miR-6796-5p, hsa-miR-6809-3p, hsa-miR-6829-5p, hsa-miR-6832-3p, hsa-miR-6833-3p, hsa-miR-6836-5p, hsa-miR-6837-3p, hsa-miR-6856-5p, hsa-miR-6859-5p, hsa-miR-6860, hsa-miR-6862-3p, hsa-miR-6870-3p, hsa-miR-6870-5p, hsa-miR-6871-5p, hsa-miR-6873-3p, hsa-miR-6878-5p, hsa-miR-6879-3p, hsa-miR-6882-3p, hsa-miR-6883-5p,
hsa-miR-6886-3p, hsa-miR-6890-3p, hsa-miR-7111-5p, hsa-miR-7112-5p, hsa-miR-7151-3p, hsa-miR-744-5p, hsa-miR-760, hsa-miR-7856-5p, hsa-miR-8063, hsa-miR-8068, hsa-miR-8085, hsa-miR-8485, hsa-miR-873-5p, hsa-miR-874-3p, hsa-miR-891b, hsa-miR-92a-3p, hsa-miR-92b-3p, hsa-miR-938, hsa-miR-99a-3p, hsa-miR-99a-5p, hsa-miR-99b-3p

microRNA set: microtubule polymerization (GO:0046785)
